OR6J1 (Homo sapiens): relations recorded in curated interaction databases

OR6J1 interacts with HSPD1 (IntAct/BioGRID) [PMID 30021884].